IGF2BP3 (Homo sapiens): relations recorded in MSigDB transcription factor motif sets

IGF2BP3 has its expression controlled by ARNT; GFI1; GTF3A; HIF1A; MAZ; MSX1; MYC; NKX2-1; PITX2; POU3F1; POU3F2; SMAD1; SP1; SPZ1; ZBTB14; ZNF384.